Compounds and their targets, DrugCentral
Organism: Caenorhabditis elegans

apomorphine: Cytoplasmic zinc-finger protein (pos-1; pEC50 4.77; unclassified)
apomorphine: Zinc finger protein mex-5 (mex-5; pEC50 5.35; cytosolic other)
benserazide: Cytoplasmic zinc-finger protein (pos-1; pEC50 4.43; unclassified)
benserazide: Zinc finger protein mex-5 (mex-5; pEC50 6.95; cytosolic other)
cefdinir: Cytoplasmic zinc-finger protein (pos-1; pEC50 4.3; unclassified)
cefdinir: Zinc finger protein mex-5 (mex-5; pEC50 4.48; cytosolic other)
diacerein: Female germline-specific tumor suppressor gld-1 (gld-1; pIC50 5.14; unclassified)
doxycycline: Zinc finger protein mex-5 (mex-5; pEC50 4.42; cytosolic other)
hexachlorophene: Cytoplasmic zinc-finger protein (pos-1; pEC50 4.34; unclassified)
hexachlorophene: Zinc finger protein mex-5 (mex-5; pEC50 4.72; cytosolic other)
levamisole: Acetylcholine receptor subunit alpha-type unc-63 (unc-63; ion channel)
masoprocol: Cytoplasmic zinc-finger protein (pos-1; pEC50 4.58; unclassified)
masoprocol: Zinc finger protein mex-5 (mex-5; pEC50 5.06; cytosolic other)
methysergide: Cytoplasmic zinc-finger protein (pos-1; pEC50 4.99; unclassified)
methysergide: Zinc finger protein mex-5 (mex-5; pEC50 4.91; cytosolic other)
piperazine: Gamma-aminobutyric acid receptor subunit beta (gab-1; ion channel)
protoporphyrin: Cytoplasmic zinc-finger protein (pos-1; pEC50 5; unclassified)
protoporphyrin: Zinc finger protein mex-5 (mex-5; pEC50 5.05; cytosolic other)
thiabendazole: Succinate dehydrogenase [ubiquinone] flavoprotein subunit, mitochondrial (sdha-1; enzyme)
tolonium: Zinc finger protein mex-5 (mex-5; pEC50 4.45; cytosolic other)
